TCELL PIIND4X CSAINDEPENDENT
Homo sapiens, SignatureDB (Staudt laboratory)

Genes (18):
DUSP2, DUSP5, EI24, LINC-PINT, FOS, GPR183, GZMH, IL2RA, IL6, NAB2, NFKB2, ODC1, POU2F2, QSOX1, RELB, RGS16, SGK1, SNX9
